ZNF667-AS1 (Homo sapiens): relations recorded in curated interaction databases

ZNF667-AS1 interacts with TRIM54 (BioGRID) [PMID 31391242]; TRIM55 (BioGRID) [PMID 31391242]; TRIM63 (BioGRID) [PMID 31391242]; ZDHHC17 (BioGRID) [PMID 24705354].